Organism: Danio rerio
Source: Alliance of Genome Resources disease annotations
Evidence codes: IEA electronic annotation

Associated genes (1):
- dcaf8 (DDB1 and CUL4 associated factor 8): implicated via orthology, IEA based on DCAF8 (Hsa)

Disease: giant axonal neuropathy 2
An axonal neuopathy that is characterized by distal sensory impairment, lower extremity muscle weakness and atrophy, and giant axonal swelling with neurofilament accumulation, and has material basis in autosomal dominant inheritance of heterozygous mutation in the DDB1- and CUL4-associated factor 8 (DCAF8) gene on chromosome 1q23.
Identifier: DOID:0090069
Synonyms: DCAF8-related condition; GAN2; giant axonal neuropathy 2, autosomal dominant; giant axonal neuropathy, autosomal dominant
Parent terms: is a autosomal dominant disease; is a Giant Axonal Neuropathy
